# resistance to caspofungin

Organism: Schizosaccharomyces pombe
Source: PomBase single-locus phenotype annotations

An increased chemical resistance phenotype observed in the vegetative growth phase of the life cycle in which cells grow in the presence of a higher concentration of caspofungin than normal.

Genes whose perturbation gives this phenotype (1):
- bgs4 (cell wall and secondary septum 1,6 branched 1,3-beta-glucan synthase catalytic subunit Bgs4): pbr1-6 (amino_acid_mutation, Not assayed or wild type, cell growth assay) PMID:21115488; pbr1-8 (amino_acid_mutation, Not assayed or wild type, cell growth assay) PMID:21115488; bgs4-W760S,A914V (amino_acid_mutation, Not assayed or wild type, cell growth assay) PMID:21115488

Identifier: FYPO:0005152
Synonyms: resistance to caspofungin during vegetative growth; resistant to caspofungin
Parent terms: is a increased resistance to chemical during vegetative growth
